Organism: Homo sapiens
Source: Harmonizome dataset GeneSigDB Published Gene Signatures
Set type: PubMedID
Association: gene-PubMedID associations by PubMedID of publication reporting gene signature
Measurement: association by data aggregation

Genes (57):
AREG, BMP1, BMP10, BMP2, BMP3, BMP4, BMP5, BMP6, BMP7, BMP8B, BTC, CTF1, EGF, FGF1, FGF10, FGF11, FGF12, FGF13, FGF14, FGF17, FGF18, FGF19, FGF2, FGF20, FGF21,
FGF22, FGF23, FGF3, FGF5, FGF6, FGF7, FGF8, FGF9, HBEGF, HDGF, HGF, IGF1, IGF2, INHBA, KITLG, LEFTY2, NGF, NRG1, PDGFA, PDGFC, PDGFD, PSIP1, PTN, TGFA, TGFB1,
TGFB2, TGFB3, TYMP, VEGFA, VEGFB, VEGFC, VEGFD

Set: 15696083-Table1
Study: PMID:15696083
Link: http://genesigdb.org/genesigdb/signaturedetail.jsp?signatureId=15696083-Table1
